# 313-06-4

Organism: Homo sapiens
Source: DSigDB
Evidence: PubChem bioassay activity

Targets (1):
- CYP3A4 (cytochrome P450 family 3 subfamily A member 4): Potency 3.1623 uM
